muscle (part 3 of 3)
Homo sapiens, Harmonizome dataset GTEx Tissue Gene Expression Profiles

A body tissue consisting of long cells that contract when stimulated and produce motion. (BRENDA Tissue and Enzyme Source Ontology, BTO_0000887)

Set type: tissue
Association: gene-tissue associations by differential expression of gene across tissues
Measurement: gene expression by RNA-seq

Low expression, continued:
RNF181, ZNF292, TMEM39B, GMPPA, GALT, TM9SF3, SLC7A11, MIR146A, HNRNPH1, RAD51B, CDC42P4, RGS4, COL26A1, PCAT1, FXYD2, CD81, C2orf42, YIF1B, UBE2Z, TRAV29DV5, ZBTB48, HMGN2P46, TLK1, KLHL3, CD8B,
NME1-NME2, ENTREP2, FKBP1A, CCDC50, RNF224, ADARB2, TERF1P4, SSR3, EBF4, NEIL3, TTC14, HNRNPCP1, ACTN4P1, TPTE2P6, HCG4P5, MAK, PGBD4P7, GXYLT1, ABHD17AP4, RPS7P1, SYT16, DOCK10, DEGS1, CCDC71L, ZNF276,
MXD3, OPN3, SNHG7, CD74, TRGC2, ACSBG2, TTC17, IDH1-AS1, SUMO4, BCKDHB, ARHGAP25, ARHGAP27, CCDC167, H2AC25, KDM5B, MED30, ATF6, TMEM50A, TPM3P7, RNA5SP219, C1QL1, TROAP, SPRR2E, GGACT, PMEL,
RFC4, MKRN7P, OR1F12P, PCDH15, UBE2FP1, WNT3, LDLRAP1, CTAGE6, LRRC75A, SGSM3, CCT6A3P, EPHA1, SMPD4, HLA-DQA1, RN7SL1, RPS3AP34, CCL15, NCSTN, FAXDC2, LYPLA2, CDCA8, LRBA, FKBP8, SLC25A2, AMN,
BCL11B, RCN3, ENO1, RPL13P6, DRAM2, KRT8P26, NAPG, SMAGP, NDUFA3P1, GAR1, BFSP2, HLA-DQA2, MIGA2, ZFP90, KRT8P32, TGM3, DDOST, ENO2, DMRTC1B, HSD3BP2, JMJD8, ZFP42, ADGRG5, ZDHHC13, SIGLEC15,
NAT2, CNOT6, DYNLT2B, SNORD51, BMP2K, CDRT15, BANP, CPNE8, LUC7L, ABCG5, TMEM39A, ZNF33B, PDCD7, YEATS2-AS1, MOGS, RBM26-AS1, PIF1, ILDR1, TMEM260, MICAL1, SLC37A2, BTNL2, SYNGR3, NLGN3, DRC11,
PPAN, GMFG, BTN2A1, CCDC14, PAAF1, TTPAL, MIR1250, TMBIM4, IZUMO1R, DNM1P35, BARHL1, USP27X-DT, RPS12P26, KIF13B, RENBP, KRT24, C4B, VASH1, TTK, ATP13A1, IL12B, STYXL1, ST6GAL2, LINC00926, HAUS8,
MIR4263, SPON2, FBN2, NPTN, C6orf52, TLE3, ARMCX5, HLA-E, GAPDHP52, ADORA2A-AS1, MAP4K1, IL17C, FOXH1, C19orf67, FERMT3, NUP85, GAPDHP2, KRT13, WNT2, MMS22L, SBF2-AS1, FAM86HP, ROCK1P1, SLC8A1-AS1, KIR2DL4,
SLFN12L, GFI1, HEXB, PJA1, CLUL1, TFEC, MIR631, SACK1C-AS1, RPS10, SLC25A17, DAND5, PRKCD, ZNF826P, ZNF492, ACER1, CLHC1, GFUS, SIT1, ZNRD2-DT, BTBD17, SAMD11P1, CFAP161, GTPBP3, RHEBL1, RPS27A,
KCTD19, SAP25, PSMD5, CD22, MINDY4B, RPL21P110, SMOX, MAP3K5, TMPRSS11F, HLA-DQB1, CCSER1, POGLUT3, CSNK1G2, MS4A4A, DPM3, RNA5SP217, ZNF83, BANF1P2, ULBP3, MIR5196, RBAK, C11orf42, CFAP44-AS1, ZSCAN16, SH2D1A,
ARHGEF11, HAUS5, CCDC144A, PAQR8, ZNF442, RPS6P8, FRG1, SAPCD2, HNRNPA1P50, FAM171A2, N4BP2, ABCC3, POLR1C, KLRC1, CCDC137, PTPRN2, OGFR-AS1, PBX2, DRAXIN, TMUB2, CBX5, L3HYPDH, TUBB3, TEX11, LARGE2,
PLOD1, SSNA1, IVL, TTC8, WDR86, TSPEAR-AS1, MPHOSPH8, RIN3, FMO5, ZSCAN5DP, SDHCP2, H2BP1, CFAP92, CHRNB2, DDX12P, MREG, CEMIP, TRAFD1, ABHD17AP3, ZNF484, ZNF833P, EPCIP, MEI1, SMPDL3B, TCAF2,
RHPN2, MORC1, C1QTNF6, FANCD2, SNAPC4, CLEC4A, ARPC4, TRAF5, SRRM1P3, RBM11, PRPF3, KXD1, RHBDD1, UBE2V2P3, CHCHD5, PRR13, ELMO3, NOXRED1, DIO1, PIK3C2A, CCL20, FAM111B, OR2A1, FAM117B, SV2C,
HDAC8, DNAH7, RNF145, SPAG5, ZNF169, EEF1E1, SAMD10, VANGL1, SACK1D, SPMIP8, VPS16, CHURC1, MIPEPP3, ACTBP7, GOLGA2P5, COQ10B, RGS17, SGPL1, TRBV7-6, CROCCP3, MLNR, LINC00494, SKA1, DNAJC6, ARSL,
INS, FGFR2, SH3GL1P1, ALAD, SLC39A11, COL8A2, SPATA6L, ZNF559, RPS10P7, EMP3, POC1B, VN2R17P, SPP1, LINC00847, ADGRE2, LRRC37BP1, EFNA3, TIFAB, CXCR2P1, PMPCB, TRAV17, GNRH2, ATP5F1AP3, PHACTR1, PCSK1N,
MINDY1, CICP18, RNASE2, ANKRD44, SLC5A10, RSPH3, ALG12, RIMKLBP1, IGHV3-53, MAP9, CYP2T3P, OLFM2, SNRPE, FLT3, CXCL6, ZNF740, TRAV8-2, RAD17, CFAP210, CNOT8, MFNG, TRBV11-2, PLEKHA2, ZFAND2B, THOC1,
ADM2, ZNF621, SERPINE3, CLEC4M, ZNF209P, ANKRA2, WHAMMP3, TMEM190, ARF4P2, CAPN15, LINC00963, CDKN2AIP, GCK, STEAP1, HSCB, KRABD5, EEF1A1P32, SHANK2, KLHL12, B3GALT2, RBIS, LZTR1, FOXD2-AS1, PCDHA5, SF3B5,
RNA5SP122, KLHL5, DUXAP1, ARHGEF26-AS1, C9orf50, AGPAT4, NAP1L3, FTH1, ZNF512, INIP, C4A, GAPDHP61, RBM43, CELF6, THOC3, INTS6P1, TPK1, CALM2, PABPC1, MAN2B1, ACOT12, ZNF852, ZFAND4, ZC3HAV1L, IQCN,
GUSBP2, S100A7, STK36, ZSCAN1, ZUP1, PLA2G4B, PCLAF, STMN3, TOP1, SOCS1, SHROOM2, CCDC34, PARP12, CLN3, FANCI, LINC00470, ZNF90, CASS4, FGR, TMEM132E-DT, NME7, TSPAN11, CSTL1, PTH2R, MEX3D,
CD96, SLFN12, TAF10, FUT2, TFAP2A, LINC00923, TAS2R42, CD200R1, PRDX4, BCDIN3D, FBP1, SMARCE1P6, LRRC73, ZNF266, MIR31HG, CANT1, KCNH6, IGF2BP2-AS1, TSPAN31, SNORD96A, GOLGA8IP, LCK, LIN7C, IFITM2, FKBP6,
ZNF691, TRAM2, MIR924HG, KRT19, COG6, CTSL3P, ATR, APRT, TLR7, WDR90, MARCKSL1P1, DCAF13P3, GRN, DONSON, RUNX3, TMEM267, L3MBTL2, LINC00106, EXPH5, TUBB7P, TOR1B, ALDH16A1, BORA, GABBR1, SCPEP1,
C15orf40, TYMP, CIMIP2A, TIA1, OSTCP2, H2AC18, PFKFB4, GNRH1, SSBP4, PIGA, XRCC2, LRP5L, SMIM5, LIPT1, LINC00528, TNRC18P2, PIMREG, CD3G, NPFFR1, CAPN12, CLEC2D, NAB2, KLHDC8A, COX7A2, UNC50,
SYNE4, SNHG29, TEX38, GGCT, METTL17, PLEKHM1P1, AXDND1, MS4A14, LAPTM4A, SRCIN1, TMEM200C, PCDHA12, ZNF136, HSPA6, YEATS2, PLAAT4, KLF3, CEP19, MGAT1, KCNQ1, NRAS, SRBD1, EPOR, CCDC57, SLC71A2,
ANKRD20A4P, CPNE9, RMI2, BOK-AS1, DDB2, CYB5D2, CYP4F9P, ENOSF1, BRSK1, ZNF792, RUVBL1, RSPRY1, RPL29P14, SLC11A1, TTLL12, KDM4A-AS1, CPA2, KLK3, PLA2G2C, PGAP2, MRPS18AP1, KLK2, FBLL1, CERKL, NYAP1,
RHCG, ADAM29, PRSS36, ZNF823, SNRPEP4, BCL2L10, CNN2, MANEA-DT, MIR186, MIR5685, RAB24, SRMS, RTL5, MRGPRE, LENG8, CD83, CD300E, RPN1, STAM2, NCF1, FRMD5, EPHX3, HYLS1, QRFP, EOLA2-DT,
RPS19P3, SNORD102, GGNBP1, XPO6, CLEC5A, TRIM22, EFCAB12, SIRPB2, S100A11, RGS18, ANO9, KLF7, HACL2, ESPL1, RHOF, SRRT, CCDC102B, SCGB3A1, COLEC10, ZNF483, C12orf42, ASPHD1, FAM90A5, PIGQ, FTH1P16,
INHBA-AS1, NCF4, AGBL5-AS1, TRIM52, VCPKMT, PANK2, ABHD11, STX1A, CD40, TMBIM6, HSPE1, SRSF3, CPSF1, YWHAH, BRDT, ABT1, TRGJ2, REL, NXF3, AKR7A3, RCVRN, PYM1, LRRK1, IQGAP3, SCD5,
HSD3B7, VSIG1, NCKAP1L, CCSAP, ENTPD4, EFHC2, RSL24D1P8, TRABD2A, SNORA46, TASOR, SPHK2, LAMTOR3P2, GPAA1, HERPUD2, KIAA0825, GZMA, ZNF688, MIR4668, TTC22, NT5E, RELCH, RFC3, NBPF14, ANXA4, MTCH1,
CD163L1, FAM182A, PSG1, NPL, ZNF208, ZDHHC20P1, SNORA36A, FAIM, MUTYH, MYL12B, HSD3B2, CCDC88C, TSPAN14, NUCB1, C16orf78, C1ORF134, ZNF683, RAB40AL, CNFN, MUC16, POLR2J3, WASF2, GPR34, ZNF414, TM4SF20,
HILPDA, MPHOSPH6, CD300LF, RPL39P, MKS1, CYB5R5, GPX1P1, SIGLEC8, AP4B1-AS1, SCD, HLA-DRB1, ARMC9, C16orf54, GZMK, HLA-DMA, GOLGA7, CSTF3, RPL13P4, DCC, UPK3B, SDHAF1, PARD6G, BBOF1, RMND1, CREB1,
KDELR1, SDSL, MST1L, PIWIL4, SV2A, ADGRL1, SLC35C1, SPIN3, PPP1R26P1, IRF1, OTOP2, SPACA9, FAM133A, FCGR3A, OR1Q1, PMS2P10, FGL1, ZNF836, TET3, TMEM33, KRT6B, MACC1, KLK13, PCYOX1L, SCN2A,
HNRNPC, GPR171, NRAD1, SNORA21, ZNF860, NCKAP5, ALB, JADE3, SLC22A11, APOE, ERLN, STXBP4, H2AX, LTO1P1, CCNL1, ORC6, GPR45, EMBP1, FJX1, FCF1P7, MIR765, JRKL, GPR85, ITK, TCHH,
CALML4, TAFA2, C4orf50, PAGE2B, KIFC1, CTSW, INTS6-AS1, SUSD6, MYO15B, BIRC6-AS1, MNS1, CES5AP1, CEP120, PCYT1B, HERC4, CMTM7, MKNK1-AS1, TRMT112, JPX, ASPG, PYCR2, RORB, PIEZO2, LRRC3C, KCNS1,
MFHAS1, C1orf74, NEK2, RPL5P30, HIP1, SIGLEC11, STAR, NT5DC2, NDST1, PRR15, OR2H2, DCUN1D3, SNX18, EMILIN2, ZNF74, MIR4763, SPRR2D, FOXD4L3, FAM43A, C1QTNF12, CDCA4, RNY4P10, TM4SF5, TRBV5-1, ALG6,
INPP5E, NPM1P26, PPP2R2B, TAT, MSANTD2, DDX18P1, OTC, TEKT4P2, WIPF1, CCL3, DNM1P47, PGAM1P11, CDH24, GDPD3, ATPSCKMT, AHSG, ENKUR, RPL35AP32, BMAL2, MAP3K12, CRYAA, PKN2, JUNB, METTL27, ROBO3,
KCNE1, DBF4, MAGED1, PCP4L1, SOCS2-AS1, DNMT3B, TSPAN12, GSPT2, RAI1, GSKIP, ESCO2, ZKSCAN1, LOH12CR2, FBXO16, SEC63P1, VAV3, FCSK, DTX3, RPS16P5, ZNF696, PAX8, LEPROT, KATNBL1, DOK6, KDM4A,
LINC02901, HMGCS1, FRG2C, NUP50, GNG8, ZNF730, BBS12, CXCL10, PRRC1, GLA, MAL2, TP53I3, CLEC9A, CNOT3, ZNF124, SLC25A3P2, PPP1R26-AS1, SDCBP2-AS1, RPL21P40, MIR181A2HG, PTPN2, PRAP1, KRT78, SLC26A1, FBXO46,
KCNQ1OT1, OR7E35P, STPG1, HHEX, POGZ, TMPRSS7, RS1, ERAP2, SPTSSB, H3P6, CEP57L1, CLCN2, VPS37B, EXOG, F11R, SLC46A2, ZNF486, TUBA1B, FSCN2, RHOH, CPNE5, EIF4A3, RHO, GUCA2B, ZNF788P,
AHRR, C3orf62, PPM1F, SLC9A1, SIGLEC7, KRABD4, POLD1, SLC27A2, ARHGEF40, ACSF3, ADAT2, PLXND1, AVPR1B, RAP1GAP, SEC14L6, ABCA15P, CYP1B1-AS1, TUBA1A, BTLA, ACSM1, TMEM82, ZMAT1, SUZ12, PTGS1, ZDHHC8,
DOC2A, KCNK5, TECPR1, CMTR2, TAOK2, ADAMTS6, OXCT2, DTHD1, MSH6, RPL17, CFAP58-DT, GNG10, TMEM92, ANKS4B, RPS15AP10, STARD3, MCF2, B3GAT1, ZNF876P, PUS10, SCAND1, CPS1, TMEM125, GGT1, PABIR3,
CPZ, METTL24, ZNF175, LILRB2, SCNN1D, OAS2, PLCB3, MAPK7, CLRN3, CXCL8, GSTA3, LINC00621, YWHAZP4, C10orf95, C3orf36, SRGAP2C, NAPRT, GPR75-ASB3, SURF4, NFAT5, DPYD-AS1, ISOC1, SMIM18, CEACAM4, H2AZP6,
KDM2B, GAL3ST4, NONO, ZNF575, CTBP2P8, ACSL5, GAPDHS, ATP8B4, PTPRT, NOTCH2, ZNF275, LINC01545, CSGALNACT1, SWI5, CLIC3, IGKV1D-12, OTOA, PTGER2, RBBP4P2, PLPP2, WRAP73, LINC00092, AAAS, KLHL6, DBH-AS1,
IRAG2, IGF2BP2, CICP16, CDHR2, ZNF114, FNDC11, ATP11C, CORIN, TRBV3-1, OR52I1, SLC16A14, METTL23, TRAV12-1, SLC19A1, SSX6P, SLC25A1P1, TIPE1, PRTFDC1, STEAP2, RASA2, SOWAHC, IGHV1OR15-1, ORMDL2, JKAMP, UQCRBP2,
RNF4, TMX3, LY9, MCIDAS, RIPPLY3, SPRR2F, PKMYT1, LINC00987, FETUB, IGHG4, ENKD1, REG3G, KCNH7, NR2F1-AS1, STK31, PRELID3A, ZNF212, MBLAC2, IRAK1BP1, TBX21, MTND6P21, TMIGD1, GALNT10, PARP9, PGAM1P6,
AGBL4, RUMY1, OR9H1, MPZL3, ZNF665, SNORD14E, HMGN1P8, IL13RA2, FCGRT, GS1-279B7.1, S100PBP, AGBL5, TCEAL2, PTDSS1, DAB1, STX2, ARPC3P1, ZNF418, CPNE4, RPL36, CBX6, FDX1P1, CYTH2, PLAAT2, SEMA6A,
TF, DDX41, RPL26P30, CXCR3, NAA40, TMEM183AP1, FRMPD3, TOM1L1, NUDT10, MIR940, FAM149B1, CNKSR3, CASP4, ACAP1, EGR2, FSTL3, CYP4V2, PRICKLE4, SLAMF6, CYP26C1, TBXA2R, SDR42E2, ARID4B-IT1, CSNK2B, RFWD3,
P4HTM, RPL12P29, ZFP82, CCDC150, ITGAM, DLX2, SIGLEC16, TMEM72, TBCCD1, AGRP, PIAS4, SCARB1, PLEK, CFAP119, RPSAP14, TPRA1, NRN1L, SNIP1, VIPAS39, CCDC170, LINC03122, CCDC74B, YRDCP2, LINC00910, KDELR2,
ZBTB32, DRAM1, VENTX, RNA5SP340, HSPA8P16, SYTL1, NEFH, STARD13-IT1, TSGA10IP, GALR2, CSTA, GJC2, GTF2H2C, PNLDC1, MRGBP, SLC26A8, TUBB1, VHL, GRAP, RNF130, SCRN1, CFAP97, HLA-DRA, RBPJL, LHFPL7,
IL1RN, YRDC, PARP10, FTSJ1, CLBA1, IGLV5-45, FLOT2, RARRES2, GAK, ADGRF3, SPATA31C2, C14orf93, RNU4ATAC, VWA3A, TRBV4-1, ADAMDEC1, RBM5, SAAL1, TAP2, CMTM3, ISYNA1, PLAC8, CMAHP, USP18, KRT4,
SARDH, SURF2, CCNT2, CYP4F29P, CYP51A1P1, TPM3P1, SPOUT1, TNRC18P1, NCKAP5L, FDPSP2, ZNF470, RNF113B, CELP, NR2F1, ZNF75D, ARHGAP26-AS1, NPM1P25, SHF, DSC2, POC5, SGK2, CAPZA1, CCNB1, TP53I13, CBX2,
LOC401913, USP12, ARF5, NLGN4X, ACTL6A, TTC12, SCO2, TTLL3, WASH2P, PELI1, NLRC3, OVCH1-AS1, TRIM58, CHLSN, RAB39A, IKZF3, SEMA4F, IGLV1-36, C2CD5, FCN2, APMAP, PRR7-AS1, TRMT2A, CFAP73, DLEU2,
ACTBP14, MAGT1, EPB42, C4orf46, TMX1, DBF4B, POU5F1P4, TCF20, VSIG8, PATZ1, TEX29, LOC399716, DHRS4-AS1, BCORL1, CDAN1, LINC02898, MAN1A1, TTR, KNL1, GNA15, DSP, LYRM9, GLI1, NAPB, WASH4P,
TSPEAR-AS2, TRMO, TXNDC5, ZNF708, TMTC2, LINC00552, GOLGA8G, DEPDC5, ZNF217, S1PR5, MIR6080, MIR1181, SUPT7L, LSM5, GHRLOS, PRPF38B, MEAK7, WNT10B, ANKRD36B, SIDT2, CCNO, RPL12P44, ARL6IP6, GID8, CIMAP3,
TAF2, SEMA4G, CENPE, MELK, SULT1B1, L3MBTL3, LY6S-AS1, TRBC2, ARF1P2, SETD4, MYH10, ZNF589, POLA2, HMGN1P2, BRIP1, SPINK7, LRRC69, LYST, PLEKHG2, RBM4B, NT5C3B, SEPTIN14P6, LINC02210, PUS7L, CLEC18A,
CDKL2, CMTM1, NAPA-AS1, NTAN1P2, SPIN4-AS1, ASPHD2, ATAT1, TUBGCP6, RCBTB2, GSS, PNPLA1, SPINK9, KRT18P57, FAM86B3P, CD40LG, NEBL, DEUP1, PILRA, SNHG32, TSNAXIP1, ADAMTS2, LHFPL2, BUB1B, INPP5D, ELP4,
LINC00908, MXD4, ZNF211, SPINDOC, PPIH, TP53I11, GRB2, STARD4-AS1, SAXO4, RAB22A, ZNF440, TTYH1, CCDC12, PNN, FANCC, NUDT17, FMR1NB, GPATCH2, AANAT, SIRPB1, DORIP1, USP3, PI4KAP1, PGLYRP2, GBP1,
CDCA7L, RING1, FFAR1, PSKH1, TRBV9, LINC00189, MEP1A, TMEM126B, NUDT7, TIMCC, SLC35A3, PDZD7, HCG15, NAGLU, STX6, RAP1AP, AK8, DDT, MAMDC4, DKKL1, OR52V1P, VSIG4, CSTPP1, FBXO17, PNRC2,
TIMP2, STX3, SNORD32A, KCNK4, GOLGA8A, EXT2, SACK1F, KRR1P1, CFAP36, ZBTB40-IT1, DNAJC1, MAPKBP1, TRRAP, ARHGAP15, MICOS10, WNT5B, KCNJ5, ARTN, ZSCAN9, ADPGK-AS1, TMPRSS13, SLC66A3, TRBV28, CCDC54, MUM1,
ARL3, LILRB1, MRPS21, SLFNL1, RIGI, DHX34, B3GALT4, PDXDC2P-NPIPB14P, BLK, SDC3, RPL34, BPIFB4, S100A10, NAALADL1, CCAT1, BCRP3, SERPINA10, KDM6B, SALL2, MIEN1, CST7, NTNG2, SLC35E1P1, CDK20, KCNIP1-OT1,
LINGO2, TKFC, LRRIQ3, CLTC, ARGLU1, ZNF732, SGCE, TMEM150B, KCNS2, FOXM1, SLC5A11, FZD6, CIMAP1B, CCNL2, XRCC4, GOLGA3, PLCH2, TXNDC16, MCUB, TSPOAP1-AS1, MIR9-3HG, ZNF765, HLA-DOB, MINDY3, CIAO3,
H4C3, SLC22A17, ZFP36L1, TAMM41, HRG, HLCS-IT1, MYBL2, DPP10, PHF8, SNX32, FAM238A, NCAPH2, TRIB2, SHLD2P3, MARVELD1, PRAF2, PPT2-EGFL8, CTRL, UTP3, GALNT8, C1orf174, SLC6A3, CCT6A2P, RRM2P3, UBA6,
UXT, CHORDC1, RPL30P2, AP1M2, NLRP9, BAMBI, LILRB3, IL5RA, DDX18, PRC1, ERC2, MVB12A, CST3, GRK6P1, ICAM3, PPP4R1, CTXN1, IL17RE, RNF138, SLC39A10, CORO2A, PTGR1, ZNF85, BARX1, HLA-U,
BSDC1, LILRA1, SPRR1B, RPS26P49, HMGB3P9, RTKN2, ZNF350, CLASRP, PCDHA1, OST4, RASGRP1, DLG3-AS1, HNRNPA1L2, ZNF117, CD46P1, STX18-AS1, IFITM5, FOXO1B, FAU, EHHADH, ACTR3, B9D1, MAGED4B, HMGB1P3, RWDD3,
ACP4, TENT4A, GOLPH3, GPR52, SHLD2P2, WSB1, LYPD5, PRKX, PITPNM2, GLIPR2, ARSK, TMSB15B, INTS10, MCCD1P2, AASDH, TBCD, TMA16, RMDN2-AS1, HCG23, CACNA1F, HOXB-AS4, SPACDR, CACNB4, STARD3NL, ABHD17C,
TRNAU1AP, SLC15A2, NLRP6, C7orf57, ZNF137P, NRCAM, TRAV3, P2RX1, SEMA3D, SNAPC1, ZNF92, EHD4, CENATAC, TLDC2, B3GALNT1, LYG2, WDR13, SLC71A3P, UGDH-AS1, UPF1, NPIPB7, ANO10, LZTFL1, GLYCTK, APP,
SNORA2C, LINC00839, CD200, CPSF4L, DCDC2B, BRD3OS, LETM1P2, PPP1R18, MYO5B, SNAP47-AS1, LINS1, NUGGC, CDKN2A, GRAP2, EEF1A1P10, CES5A, RSPH9, WFDC3, ZNF711, PITPNM3, TOP1MT, RPS28, F12, HOOK1, HDHD2,
SPMIP3, DENND4C, EMB, DMRTC1, SIDT1, HSPB9, UTS2B, FAM27C, RNF175, ANKRD50, MRPL17, AGAP5, DESI1, OR7E102P, CDS2, C21orf91-OT1, KRT18P25, TUG1, CD99, TRAV16, SEC61A1, AGAP12P, OAF, MDGA1, GTPBP2,
EPHB6, ACY3, RPL26P35, ANKRD20A1, AFDN-DT, TTLL4, TAS2R30, ZNF300, SRGAP2B, ZNF382, CCR2, COASY, SMIM10L2A, DIABLO, CIBAR1, FAM157A, OSER1-DT, IFT56, CXCL13, ZCCHC7, SPACA3, TEKT2, ASIC2, WDSUB1, SSBP3,
ECT2, DTNB, GPR183, FAM13A-AS1, CAAP1, FAM86EP, RND2, SLC28A3, LRRC43, CYBB, CTNNB1, LINC01547, ZNF613, RCAN3, CYP2T1P, HUS1B, ALG2, MIR1254-1, WNK3, H2AB1, DDIT3, GPSM1, FAM86B2, SMO, LDHAP2,
FPR2, RPSAP9, PANK3, AADAC, MIR17HG, SCRG1, EPHA10, XAF1, SRGN, PRR7, SLC10A1, LINC00974, ZSCAN23, MOK, C1RL-AS1, ADISSP, C21orf91, PRRT1, HAVCR1P1, IL7R, TMEM231, SPOCD1, ARL4D, TMEM116, ARRB1,
OR52B6, GLB1L3, HAUS4, GPR174, THAP8, USP30-AS1, PLEKHM3, TTLL5, ZNF738, KCTD7, MRPS14, SNORD60, CCR4, SLC2A1, ETNK2, ITPR1, PYY2, SLC22A25, SPRR2A, ASS1P2, ACTR8, RRP8, TCF3, MYO7A, NHSL1,
SETD5, TTLL1, C1QTNF3, SLC7A9, TELO2, CA12, TBCB, ZNF737, RTL8A, ACAP2-IT1, FZR1, LINC00677, ANXA2P1, LTO1, ZSCAN20, CCDC116, SLA2, SNRPD2, XKR4, PRB2, TMEM132A, HERC2P8, KLF7-IT1, CASK-AS1, ERVMER34-1,
GALC, TFG, KHDC1, ZNF606, GALNT7, EEF1A1P12, SLC39A1, TUFT1, ZIM2, HEBP1, CSF1, FUT2BP, URAD, CTNND1, H3C11, PRR12, RPL4P6, CCDC138, CERCAM, CHMP5, CHPF, RNASEH2B, TRPM7, LILRP1, MT1F,
MIR1914, TENM2-AS1, RNF43, KRT6A, TES, HCAR1, SIN3B, SH3KBP1, TRAV30, ATP2C2, CSRNP3, KCTD10, GCNT1P1, COG7, NPPA, MIR658, KIF2C, PLCXD2, ASXL3, SP100, RAB31, CLDN10, CDK4, GATAD2A, TPTE2P1,
PDZD4, USH1G, BDNF-AS, ZNF311, ADGRE1, DBR1, ETV5-AS1, KHK, SMARCAD1, RNU6-8, TRIM36, AMT, SMCO4, B3GALT6, ISM2, METTL26, ZMYM1, LINC00622, LYZ, TUBB6, SLC38A9, RUSC1, TRIP13, MIR4258, HSPA8P14,
TMX2, ELP1, LDOC1, FAM47C, RIPK1, SGO2, DRD5, MEIS2, RARRES2P1, HJURP, IGSF5, ITPRIPL1, NECAB2, AMMECR1, PRDX1P1, FUBP3, TUBA3D, RASGEF1A, GLIS2, NANP, USP41P, SMLR1, DMTF1, MSMB, IGHGP,
GLYCTK-AS1, TMEM44, ZNF506, TSSK4, RPL9, RPL18, LRRC8A, ASIC1, LPGAT1, ROR2, CDC42, KLHDC4, NAXE, FBXO27, TRIM68, ZNF829, TMEM214, MAN1C1, RXFP1, LINC00685, ACER2, MIR659, MMD, PATE4, ITGB8,
CSRP1, SIGLEC22P, BRD2, ANKRD36, SPATA31C1, RNF212B, PDZD8, P2RY10, PLXNC1, ADAMTSL4-AS1, KLF17, KISS1R, MED23, SDHAP1, ZNF446, OR10H2, EEF1A1P16, RPS3AP29, H3-3B, HPCAL1, TCEA1, RDH16, ATP6V0E2, TUBE1, STRN4,
CAPN10-DT, RPL18AP7, GVINP1, WDR91, PGBD1, NCOA2, AJUBA, APBB3, H3-5, PLXNB1, GTF2B, ZC3H7B, REEP6, SLC35E2B, PUS1, SPATA20, GORASP1, COMMD2, CYP2E1, C17orf58, INTS6L-AS1, TRIM66, EGOT, ST6GALNAC6, IFT43,
LCAT, INF2, CASP1P2, CCIN, LRGUK, RPL23AP79, RANBP17, CYB5D1, LRP10, ATP6V0E2-AS1, C1orf122, ANO3, BCL3, UFC1, DNAJC4, H1-10-AS1, FGF14-IT1, SEPTIN4, KDSR, ADSS2, FUT8, ZBED3, ZFAND1, PGRMC2, WDR19,
PIERCE1, RANBP3, PLOD2, KCTD15, TCEAL9, USH2A, TRNP1, ZNF701, MRPL42, VAC14-AS1, MIR570, PLPP4, VWA1, PARN, ING1, UNC13A, GABRB3, ZCCHC9, NINL, WFDC1, ZNF609, PPP1R26, PSD3, ZNF14, PPP4R3B,
SLBP, CDC42EP1, DOCK1, H4C1, SPATA13-AS1, MIR3907, GRM6, LTBR, KRT8P40, C8orf48, PDIA5, RNA5SP440, ZNF205, TMEM98, AP3B1, RNU5E-10P, RNA5SP394, NRBP2, SPATC1L, TUSC1, CNN3, NANOS3, GLYATL1P1, AGAP9, VN1R81P,
CADPS2, IGKV1OR2-118, ZNF503-AS2, RAI14, NIP7P3, TRIM2, CYP39A1, OR1L4, FAM25G, SKIDA1, TCERG1L, GPR63, RNU5E-6P, HIF1AP1, MIRLET7B, TRBV10-2, SNX33, FIGN, DEFB108B, ZNF43, ADGRL2, LINC01446, TLR3, PON2, MRPL53P1,
SLC35F2, IGF1R, GBP1P1, TRIM47, TCF7L2, RPS4XP18, EVI5, CNTNAP1, HMGN1P15, IGFL4, DOK2, PCGF1, INO80B, OR6C2, SNX7, GFOD2, CDADC1, AFTPH, ABR, PACS1, SLC2A10, UNC93B4, RAET1L, A2ML1, MMP21,
LINC00960, CELA2B, PMM2, ATP6V0E1P1, TRGV1, GLCE, TBC1D16, OLA1P3, FOLH1, ZNF391, FARP1, MED17, NELFE, GBGT1, MRPS31P5, NKD1, HRNR, STXBP3, RPL7AP10, OR51AB1P, OR52H1, CFAP91, FXYD5, CDC42BPB, SH3GL1P3,
FAM171A1, HSPD1P21, LETMD1, MTMR2, RABGGTA, ALG10, ZNF607, CDK2, RPL24P2, PCDHA7, OR3A1, HNRNPA0, MIR4426, DHRSX, NUDCD2, SAMSN1-AS1, CPT1C, TDRP, ENTPD6, ADGRD2, TRBV29-1, PLXNB3, RPL35P6, LINC00900, CBL,
ARHGAP39, SLC16A2, LURAP1L, EVC, EEF1A1P29, MAPK15, SNORD57, TCTN2, KRT8P31, SIAH2-AS1, ERP27, HSD17B4, ANKRD20A3P, KRT18P7, HMGN1P36, MID1, KATNAL2, ZNF503, HYI, ARHGEF26, CCDC154, RNF148, DOLK, DIP2B, SEC63,
PUM3, UST, MICALL2, PLEKHA5, DDX47, ID1, NSL1, TRBV6-6, LAMTOR1, ZNF611, PSG7, OR6A2, ZC2HC1A, PLAGL2, GPR149, SEC14L2, TANC1, TRIM34, VPS37D, DPH6-DT, EHD3, MLF2, CLXN, SPTLC3, MGARP,
PTPRH, ZDHHC4P1, NOS1AP, PGAM1P4, PRLR, IMPA1, LOXL1-AS1, UNC5B, CCL2, GJB2, FAM25C, OR2L6P, FARP1-AS1, ALG1L12P, CDCA3, RPL7P51, EPHB3, ZNF736, PLSCR4, CLDN24, EIF5AP3, POM121L7P, MEFV, ADGRG2, AGO1,
IFNA20P, EPPK1, KCNH8, MVP, ZNF451, MFSD6, TEX22, RNU6-45P, SMAD6, MCF2L-AS1, ATP6V1G1P6, PKHD1L1, IGLV2-23, IGHV3-43, ASS1P10, MIR570HG, HMGB1P8, RPL23AP7, FAM86B1, LAMTOR2, MADCAM1, NYNRIN, CD200R1L, NDFIP1, CD276,
ORC5, CHTF8, MAGI3, ZNF77, MIR1915HG, RPS3AP44, ZFPL1, ZNF599, LRATD2, IFNA1, EEF1A1P28, PCDHAC1, ACTRT3, LINC01556, GLS, CCDC122, H3C7, TKTL2, RPL11, TRPV2, EIF1AX-AS1, DAP3P1, ZNF197-AS1, LINC00861, DRC7,
JOSD2, RNF135, EPHB4, SPON1, GPR19, RNF133, GLYATL1P4, GOLM1, TIMM9P2, GPR18, TSPAN9, TRAV10, TNFAIP1, GPBP1L1, UBXN8, LOC101928885, INTS4P2, SINHCAFP2, CCDST, ZFYVE21, TMEM129, CDHR1, RBP2, SPA17P1, OR2T32P,
ECD, CPPED1, VGLL4, APPL2, CFAP69, SLF1, SRSF9P1, NRARP, TRAV24, MAGI1, LGR6, TAP1, RNF222, TM7SF2, FTH1P25, CASP10, TNFSF10, ANKIB1, PI4KAP2, DIRAS3, PTGFRN, ANKS1A, POM121L9P, MARCHF9, RUBCN,
CNTNAP3, RNF138P1, NASP, DACT1, MAGEE1, TRAPPC5, CEP170B, PARVA, TUBB8P8, USF1P1, PKD1L3, SPAG16, OR2T8, RFXANK, MAPK10, IGLL3P, SEPTIN1, RAPGEF5, UTF1, YES1, HAPLN4, HHLA2, SLCO2B1, CDK14, TUBGCP3,
KRT8P46, RPGRIP1L, OR2A3P, ANKRD53, FNBP1P1, TSPAN6, AKAP5, TRAV12-2, SLC24A5, OTUD5, PML, CAMK2N2, CASK, SULT1E1, H2BW4P, SNHG12, PPP1R11, TMEM221, MRPS26, ZNF30, AKAP11, SFR1, RNA5SP82, HYDIN, FTLP14,
HNRNPCP2, CDH1, TAB3-AS1, MAPK8IP1, GALNT14, PLEKHG3, VCAM1, PSMD10P2, CH25H, HTRA1, UQCRBP1, SKINT1L, KIF15, ATP10A, NPM3, HTR2B, NSMCE4A, FAM13A, ZNF662, SPATA31A6, TMEM80, ZNF66, WWC2-AS2, AOC1, SRSF5,
CREB3L3, HLA-W, RSU1, RASA1, GEM, STING1, HMGN1P7, CAMKK1, MSH2, CCNI2, SLAIN1, MGAT3, YJEFN3, TGM6, TMEM54, CICP26, TMEM163, SMIM43, UGT3A2, PCDHA10, INSL5, VAMP8, GRIN3B, CCDC40, RPL35A,
PIWIL1, MUS81, SOCS5P2, GPR68, PILRB, GPC5, PAN3-AS1, IGKV1D-43, DYNLRB2, ALDH7A1, SEPTIN2, LYPD6B, KLRF1, ZSCAN5A, LYNX1, TNFSF14, SPOPL, GOLGA6L1, IDO2, BDH2, CBR1, MIR219A1, WDR27, FUCA1, MAPK8IP2,
TRIOBP, ARMS2, GLTP, CES1P2, LL0XNC01-116E7.2, UBLCP1, SHISAL1, RPN2, ZNF250, PPFIBP1, PAH, GAS5, THY1, ATP1A1-AS1, NBPF1, GPN2, RPS19, HYDIN2, LINC00973, DBP, ZMAT4, TRAV26-2, ZSWIM8, USP8P1, GPR101,
JADE2, TOP3A, DDX56, SYNRG, DOK3, ODR4, ANKRD36BP2, RPL31P49, KCTD21-AS1, SRGAP1, ZNF660, PAGE2, UBE2S, GRINA, TCF19, RPL23AP50, TFF3, CDC25C, GSTO1, FGF20, DBH, KLRD1, VMA21, PMS2P1, PIANP,
ACTR3C, TRIM56, LIMK2
